LRIT3 (Homo sapiens): relations recorded in curated interaction databases

LRIT3 interacts with BIRC2 (BioGRID) [PMID 33961781]; GPR107 (BioGRID) [PMID 33961781]; NCDN (BioGRID) [PMID 33961781]; TRAF2 (BioGRID) [PMID 33961781].